Organism: Saccharomyces cerevisiae S288C
Source: Saccharomyces Genome Database phenotype annotations

Genes whose perturbation gives this phenotype (4):
- MLP2 (Mlp2p): null, classical genetics, 38% increase in cells in metaphase over wt PMID:16027220
- RFA1 (replication factor A subunit protein RFA1): overexpression, classical genetics, delay or arrest with an increased proportion of large-budded cells with undivided nuclei, indicative PMID:18617996
- SPC97 (gamma-tubulin-complex subunit SPC97): overexpression, classical genetics, delay or arrest with an increased proportion of large-budded cells with undivided nuclei, indicative PMID:18617996
- YPR015C (uncharacterized protein): overexpression, classical genetics, delay or arrest with an increased proportion of large-budded cells with undivided nuclei, indicative PMID:18617996

Phenotype: cell cycle progression in M phase: abnormal
Progression of cells through the M phase of the mitotic cell cycle, the phase in which mitosis occurs.
